UV-damage excision repair
Nakaseomyces glabratus CBS 138, Gene Ontology annotations

A DNA repair process that is initiated by an endonuclease that introduces a single-strand incision immediately 5' of a UV-induced damage site. UV-damage excision repair acts on both cyclobutane pyrimidine dimers (CPDs) and pyrimidine-pyrimidone 6-4 photoproducts (6-4PPs).

Identifier: GO:0070914
Synonyms: UV-damaged DNA endonuclease-dependent excision repair; UVDE-dependent excision repair; UVER
Parent terms: is a DNA repair; is a cellular response to UV
Child terms with annotated genes: DNA synthesis involved in UV-damage excision repair (2)
Aspect: biological process
Evidence codes: IEA electronic annotation

Genes annotated directly: acts upstream of or within, IEA (10):
- CAGL0D01738g
- CAGL0L10692g
- CAGL0M03575g
- CAGL0D01716g
- CAGL0I07645g
- CAGL0F00451g
- CAGL0G08063g
- CAGL0L02673g
- CAGL0K11506g
- CAGL0H01243g

Further genes annotated to more specific terms (2):
CAGL0B03707g, CAGL0L07348g
